Organism: Drosophila melanogaster
Source: Gene Ontology annotations
Aspect: biological process
Evidence codes: IBA biological aspect of ancestor; IDA direct assay; IEA electronic annotation; ISS sequence or structural similarity

Genes annotated directly (6):
- CG8545 (uncharacterized protein): involved in, IBA
- CG14683 (uncharacterized protein): involved in, ISS; IBA
- Nsun5 (Nop2/Sun-like domain containing protein 5): involved in, IBA
- CG3527 (uncharacterized protein): involved in, IEA; IBA
- CG11109 (uncharacterized protein): involved in, IBA
- CG12128 (uncharacterized protein): involved in, IDA PMID:39671501

Further genes annotated to more specific terms (1):
CG10903

GO term: rRNA base methylation
The addition of a methyl group to an atom in the nucleoside base portion of a nucleotide residue in an rRNA molecule.
Identifier: GO:0070475
Parent terms: is a rRNA methylation
Child terms with annotated genes: rRNA (guanine-N7)-methylation (1)
